IPMK
Homo sapiens, miEAA, miRTarBase mature

microRNAs (57):
hsa-miR-6859-5p hsa-miR-548d-5p hsa-miR-921 hsa-miR-130a-3p hsa-miR-3666 hsa-miR-519b-3p hsa-miR-335-5p hsa-miR-548w hsa-miR-548a-5p hsa-miR-142-3p hsa-miR-5680 hsa-miR-20b-3p hsa-miR-548y hsa-miR-548am-5p hsa-miR-3606-5p hsa-miR-6508-5p hsa-miR-548o-5p hsa-miR-6124 hsa-miR-454-3p hsa-miR-8067 hsa-miR-548bb-5p hsa-miR-130b-3p hsa-miR-548au-5p hsa-miR-301a-3p hsa-miR-4280
hsa-miR-548g-3p hsa-miR-548c-5p hsa-miR-519a-3p hsa-miR-548ad-5p hsa-miR-548as-5p hsa-miR-6073 hsa-miR-548h-5p hsa-miR-583 hsa-miR-548ap-5p hsa-miR-548ar-5p hsa-miR-548aq-5p hsa-miR-519c-3p hsa-miR-203a-3p hsa-miR-548b-5p hsa-miR-339-5p hsa-miR-1183 hsa-miR-548ab hsa-miR-548ak hsa-miR-559 hsa-miR-3916 hsa-miR-548n hsa-miR-4311 hsa-miR-548i hsa-miR-3125 hsa-miR-4790-3p
hsa-miR-548ae-5p hsa-miR-548ay-5p hsa-miR-1257 hsa-miR-1276 hsa-miR-548j-5p hsa-miR-4295 hsa-miR-301b-3p
